phenylpyruvate tautomerase activity
Arabidopsis thaliana, Gene Ontology annotations

Catalysis of the reaction: keto-phenylpyruvate = enol-phenylpyruvate.

Identifier: GO:0050178
Synonyms: phenylpyruvate keto--enol tautomerase activity; phenylpyruvate keto-enol-isomerase activity; phenylpyruvic keto--enol isomerase activity
Parent terms: is a intramolecular oxidoreductase activity, interconverting keto- and enol-groups
Aspect: molecular function
Evidence codes: IBA biological aspect of ancestor; IEA electronic annotation

Genes annotated directly (2):
- AT5G01650 (Tautomerase/MIF superfamily protein): enables, IBA
- AT5G57170 (Tautomerase/MIF superfamily protein): enables, IEA; IBA
